Organism: Rattus norvegicus
Source: Gene Ontology annotations
Aspect: biological process
Evidence codes: ISO sequence orthology

Genes annotated directly (1):
- Serpine1 (serpin family E member 1): involved in, ISO

GO term: positive regulation of leukotriene production involved in inflammatory response
Any process that increases the rate, frequency or extent of the synthesis or release of any leukotriene following a stimulus as part of an inflammatory response.
Identifier: GO:0035491
Parent terms: is a regulation of leukotriene production involved in inflammatory response; is a positive regulation of inflammatory response; is a positive regulation of multicellular organismal process
Regulates: positively regulates leukotriene production involved in inflammatory response
